proton-transporting ATP synthase complex
Drosophila melanogaster, Gene Ontology annotations

A proton-transporting two-sector ATPase complex that catalyzes the phosphorylation of ADP to ATP during oxidative phosphorylation. The complex comprises a membrane sector (F0) that carries out proton transport and a cytoplasmic compartment sector (F1) that catalyzes ATP synthesis by a rotational mechanism; the extramembrane sector (containing 3 a and 3 b subunits) is connected via the d-subunit to the membrane sector by several smaller subunits. Within this complex, the g and e subunits and the 9-12 c subunits rotate by consecutive 120 degree angles and perform parts of ATP synthesis. This movement is driven by the hydrogen ion electrochemical potential gradient.

Identifier: GO:0045259
Synonyms: F1-F0 complex; hydrogen-translocating F-type ATPase complex; hydrogen-transporting ATP synthase complex
Parent terms: is a proton-transporting two-sector ATPase complex; is a cation channel complex; is a respiratory chain complex; is a catalytic complex
Aspect: cellular component
Evidence codes: IBA biological aspect of ancestor; IDA direct assay; IEA electronic annotation; ISS sequence or structural similarity; NAS non-traceable author statement

Genes annotated directly (24):
- ATPsynB (ATP synthase, subunit B): part of, NAS PMID:15693940; NAS PMID:18315839; NAS PMID:25550160; IDA PMID:34386730; 2 more
- ATPsynbeta (ATP synthase, beta subunit): part of, NAS PMID:15693940; NAS PMID:18315839; NAS PMID:25550160; IEA; 2 more
- ATPsynbetaL (ATP synthase, beta subunit-like): part of, NAS PMID:30628672; IEA; ISS; IBA
- ATPsynC (ATP synthase, subunit C): part of, NAS PMID:15693940; NAS PMID:18315839; NAS PMID:25550160; NAS PMID:30628672; 3 more
- ATPsynCF6 (ATP synthase, coupling factor 6): part of, NAS PMID:15693940; NAS PMID:18315839; NAS PMID:25550160; IEA; 2 more
- ATPsynCF6L (ATP synthase, coupling factor 6-like): part of, NAS PMID:30628672; IEA; ISS; IBA
- ATPsynD (ATP synthase, subunit D): part of, NAS PMID:15693940; NAS PMID:18315839; NAS PMID:25550160; IEA; 2 more
- ATPsyndelta (ATP synthase, delta subunit): part of, NAS PMID:15693940; NAS PMID:18315839; NAS PMID:25550160; NAS PMID:30628672; 3 more
- ATPsynE (ATP synthase, subunit E): part of, NAS PMID:15693940; NAS PMID:18315839; NAS PMID:25550160; NAS PMID:30628672; 3 more
- ATPsynepsilonL (ATP synthase, epsilon subunit-like): part of, NAS PMID:30628672; IEA; ISS
- ATPsynF (ATP synthase, subunit F): part of, NAS PMID:15693940; NAS PMID:18315839; NAS PMID:25550160; NAS PMID:30628672; 2 more
- ATPsynG (ATP synthase, subunit G): part of, NAS PMID:15693940; NAS PMID:18315839; NAS PMID:25550160; ISS; 1 more
- ATPsyngamma (ATP synthase, gamma subunit): part of, NAS PMID:15693940; NAS PMID:18315839; NAS PMID:25550160; NAS PMID:30628672; 2 more
- ATPsynGL (ATP synthase, subunit G-like): part of, NAS PMID:30628672; ISS; IBA
- ATPsynO (ATP synthase, oligomycin sensitivity conferring protein): part of, NAS PMID:15693940; NAS PMID:18315839; NAS PMID:25550160; NAS PMID:30628672; 1 more
- blw (bellwether): part of, NAS PMID:15693940; NAS PMID:18315839; NAS PMID:25550160; NAS PMID:30628672; 3 more
- CG15458 (uncharacterized protein): part of, NAS PMID:30628672; ISS; IBA
- CG15459 (uncharacterized protein): part of, NAS PMID:30628672; ISS; IBA
- CG17300 (uncharacterized protein): part of, NAS PMID:30628672; ISS; IBA
- knon (knotted onions): part of, IDA PMID:28335714; NAS PMID:30628672; IEA; ISS; 1 more
- mt:ATPase6 (mitochondrial ATPase subunit 6): part of, NAS PMID:23349865; NAS PMID:25550160; NAS PMID:30628672; IEA; 2 more
- mt:ATPase8 (mitochondrial ATPase subunit 8): part of, NAS PMID:23349865; NAS PMID:25550160; NAS PMID:30628672; ISS
- Neb-cGP (Neb-cGP): part of, NAS PMID:25550160; ISS; IBA
- sun (stunted): part of, NAS PMID:15693940; NAS PMID:18315839; NAS PMID:25550160; IEA; 1 more
